Organism: Homo sapiens
Source: Enrichr library BioPlex 2017
Set type: proteins that physically interact with the named protein or belong to its complex
Resource: http://bioplex.hms.harvard.edu/

Genes (13):
C11orf65, DNAAF2, FYTTD1, HAX1, NFYA, OR10H3, RDH12, SLC25A32, SLC25A44, SNRNP27, TAS2R41, THAP8, ZNF764

Set: LASP1
